Organism: Candida albicans SC5314
Source: Gene Ontology annotations
Aspect: molecular function
Evidence codes: IBA biological aspect of ancestor; IDA direct assay; IGI genetic interaction; IMP mutant phenotype

Genes annotated directly (1):
- HSX11 (Hsx11p): enables, IDA PMID:11443131; IMP PMID:11443131; IGI with RefSeq:AF364403 PMID:11443131; IBA

GO term: ceramide glucosyltransferase activity
Catalysis of the reaction: an N-acylsphing-4-enine + UDP-alpha-D-glucose = a beta-D-glucosyl-(1<->1')-N-acylsphing-4-enine + H+ + UDP.
Identifier: GO:0008120
Parent terms: is a UDP-glucosyltransferase activity
